# Cefazolin

Organism: Homo sapiens
Source: Harmonizome dataset DrugBank Drug Targets
Set type: drug
Association: protein-drug associations by manual literature curation
Measurement: association by literature curation

A cephalosporin compound having [(5-methyl-1,3,4-thiadiazol-2-yl)sulfanyl]methyl and (1H-tetrazol-1-ylacetyl)amino side-groups. (Chemical Entities of Biological Interest Ontology, CHEBI_474053)

Genes (7):
- SLC22A8 (solute carrier family 22 member 8)
- TPMT (thiopurine S-methyltransferase)
- ALB (albumin)
- PON1 (paraoxonase 1)
- SLC22A11 (solute carrier family 22 member 11)
- ABCC4 (ATP binding cassette subfamily C member 4 (PEL blood group))
- SLC22A6 (solute carrier family 22 member 6)

Link: http://www.drugbank.ca/drugs/DB01327
